# compound

Organism: Homo sapiens
Source: Harmonizome dataset GeneRIF Biological Term Annotations
Set type: biological term
Association: gene-biological term associations from literature-supported statements describing functions of genes
Measurement: association by literature curation

Genes (418):
AAAS, ABCA1, ABCA12, ABCA3, ABCA4, ABCB1, ABCB11, ABCC2, ABCC6, ABCC8, ABHD12, ABL1, ACADVL, ACE, ACTA2, ADAM10, ADAMTS13, ADSL, AGA, AGXT, AK1, ALDH3A2, ALOX12B, ALPL, ANGPTL3,
ANXA5, APOA5, APRT, AQP3, AR, ARF6, ARFGEF2, ARHGEF11, ARHGEF12, ARSA, ASPM, ATM, ATP13A2, ATP1A2, ATP6V0A4, ATP6V1B1, AUH, BACE1, BAK1, BAX, BCL2, BCR, BEST1, BMP2, BSCL2,
C12orf57, C19orf12, C3, CABP4, CAPN3, CAV1, CAV3, CBL, CBS, CCKAR, CCL3, CCN2, CCN6, CCR1, CD14, CDAN1, CDKN1A, CDT1, CERKL, CFTR, CHKB, CHRNA4, CHRNE, CHST14, CHST6,
CLCN1, CLDN16, CLDN2, CNGA3, CNGB3, COL3A1, COL4A4, COL4A5, COL6A2, COL7A1, COX4I1, CPT1A, CPT2, CRAT, CRB1, CRH, CROT, CSTB, CTC1, CTSA, CTSF, CTSL, CYP17A1, CYP19A1, CYP1B1,
CYP21A2, CYP27A1, CYP2D6, CYP3A4, CYP3A5, CYP4V2, CYP7B1, DCAF1, DCLRE1C, DCT, DDHD2, DHCR7, DMD, DPYD, DPYS, DSP, DYSF, EDAR, EGFR, ERBB2, ERCC1, ERCC2, ERCC4, ESR1, ESR2,
ESRRA, F10, F11, F12, F2, F5, F8, FAH, FAM20A, FBP1, FGA, FGB, FGF2, FKTN, FLG, FMR1, FOS, FOXO3, FRZB, FXN, G6PD, GAA, GAMT, GAN, GAPDH,
GBA1, GBE1, GBF1, GBP1, GCH1, GDF5, GHR, GHRHR, GJB2, GJB3, GJB6, GJC3, GLRA1, GNAS, GNAT2, GNE, GNMT, GNPTAB, GNRHR, GP1BA, GPER1, GPR119, GPSM2, GRM3, GRM6,
H2AX, HADHA, HADHB, HBA1, HBA2, HBB, HBD, HBG1, HEXB, HFE, HFM1, HIF1A, HJV, HLA-DRB1, HMOX1, HNF1A, HOXA9, HR, HSD11B2, HSD17B4, HSF1, IKBKB, IL10RB, IL1B, ITGA2B,
ITGAV, ITGB1, ITGB2, ITGB3, ITGB4, ITGB5, JAK2, JUN, KCNH2, KCNJ1, KCNQ1, KCNV2, KIF11, KIT, KPNA7, LAMB3, LCT, LDLR, LGALS9C, LIPC, LPA, LPL, LRRK2, LTF, LYZ,
MALT1, MAN2B1, MAPK1, MAPK14, MAPK3, MAPKAPK3, MCOLN1, MDM2, MEFV, MFRP, MIR375, MITF, MMACHC, MMP9, MPL, MPO, MPZL3, MTHFR, MTOR, MUTYH, MVK, MYH11, MYH2, MYO15A, MYOC,
NDUFS2, NEB, NEUROG2, NFE2L2, NFKB1, NLRP7, NOD2, NPHP1, NPHS1, NPHS2, NQO1, NR1I2, OCA2, OPA1, OR2J3, ORC1, ORC4, P2RX7, P2RY1, PANK2, PAX6, PCSK9, PDE5A, PDE6C, PDHB,
PDK2, PGK1, PIGV, PIK3CD, PIK3CG, PINK1, PITX2, PKHD1, PKP1, PLA2G6, PLA2G7, PLCE1, PLEKHG5, PLK1, PLOD1, PMM1, PMM2, POLG, PON1, PON2, PON3, POR, PPARA, PPARG, PPP1R3A,
PRF1, PRKAA1, PRKAA2, PRKCA, PRKN, PROC, PROM1, PROP1, PROS1, PTEN, PTGER4, PTPN11, PTTG1, PYGM, RAG1, RAG2, RDH5, RECQL4, RHCE, RHD, RMRP, ROGDI, RP1, RPE65, RXRA,
SACS, SAG, SBDS, SBF1, SCARB1, SCN5A, SCN9A, SDHB, SEC23B, SECISBP2, SELENON, SERPINA4, SERPINC1, SERPINE1, SGCA, SHOX, SI, SIRT1, SLC19A2, SLC22A11, SLC25A13, SLC26A2, SLC26A3, SLC26A4, SLC2A10,
SLC2A2, SLC2A9, SLC33A1, SLC34A3, SLC46A1, SLC47A1, SLC4A1, SLC6A19, SLC6A3, SMARCAL1, SMN1, SMPD1, SPG11, SPG7, SRA1, SRD5A2, STAT3, SURF1, TACR3, TACSTD2, TBC1D24, TBX6, TERT, TG, TGFBI,
TGM1, TLR4, TLR7, TLR8, TMC1, TNF, TNFRSF13B, TNFRSF13C, TNFRSF1A, TNFRSF1B, TNFSF10, TOP1, TP53, TPI1, TPO, TRIM32, TRPM6, TSG101, TSHB, TSHR, TSLP, TTPA, TTR, TULP1, TWNK,
TXNRD1, TXNRD2, TYMP, TYR, TYROBP, TYRP1, UNC13D, UROD, USH2A, VDR, VEGFA, VWF, WDR62, WNT10A, WRAP53, XIAP, XPO1, ZMPSTE24
